histone H3K36 methyltransferase activity
Saccharomyces cerevisiae S288C, Gene Ontology annotations

Catalysis of the reaction: S-adenosyl-L-methionine + histone H3 L-lysine (position 36) = S-adenosyl-L-homocysteine + histone H3 N6-methyl-L-lysine (position 36). This reaction is the addition of a methyl group to the lysine residue at position 36 of the histone H3 protein.

Identifier: GO:0046975
Synonyms: histone H3K36 methylase activity; histone lysine N-methyltransferase activity (H3-K36 specific); histone methylase activity (H3-K36 specific); histone methyltransferase activity (H3-K36 specific); histone-H3K36 methyltransferase activity
Parent terms: is a protein-lysine N-methyltransferase activity; is a histone H3 methyltransferase activity
Child terms with annotated genes: histone H3K36 trimethyltransferase activity (1)
Aspect: molecular function
Evidence codes: IBA biological aspect of ancestor; IDA direct assay; IEA electronic annotation; IMP mutant phenotype

Genes annotated directly (1):
- SET2 (histone methyltransferase SET2): enables, IDA PMID:11839797; IMP PMID:11839797; IEA; IBA
